PMC11462941-CAS-115-2947-s001.pdf-86-MGA_MGA
Homo sapiens, Harmonizome dataset Rummagene Transcription Factor Associations 2026

Study: PMC11462941
Set type: transcription factor
Association: gene-transcription factor associations from automated text-mining of biomedical literature
Measurement: association by text-mining

Genes (52):
- SHPK (sedoheptulokinase)
- NADSYN1 (NAD synthetase 1)
- MAGEB2 (MAGE family member B2)
- ATP6V1G1 (ATPase H+ transporting V1 subunit G1)
- ATP5MG (ATP synthase membrane subunit g)
- SLC2A10 (solute carrier family 2 member 10)
- TDRD9 (tudor domain containing 9)
- RALGAPA2 (Ral GTPase activating protein catalytic subunit alpha 2)
- PHC3 (polyhomeotic homolog 3)
- SLC29A3 (solute carrier family 29 member 3)
- ZBED8 (zinc finger BED-type containing 8)
- SCRN2 (secernin 2)
- PI4KA (phosphatidylinositol 4-kinase alpha)
- FAM3B (FAM3 metabolism regulating signaling molecule B)
- HMG20B (high mobility group 20B)
- PGAM1 (phosphoglycerate mutase 1)
- ZFAND1 (zinc finger AN1-type containing 1)
- SMIM14 (small integral membrane protein 14)
- CDK12 (cyclin dependent kinase 12)
- MFSD11 (major facilitator superfamily domain containing 11)
- GINS2 (GINS complex subunit 2)
- GHR (growth hormone receptor)
- CCDC86 (coiled-coil domain containing 86)
- SHBG (sex hormone binding globulin)
- MAP3K6 (mitogen-activated protein kinase kinase kinase 6)
- LIMS1 (LIM zinc finger domain containing 1)
- BEX4 (brain expressed X-linked 4)
- WBP4 (WW domain binding protein 4)
- ACTMAP (actin maturation protease)
- TET1 (tet methylcytosine dioxygenase 1)
- GRK2 (G protein-coupled receptor kinase 2)
- ING1 (inhibitor of growth family member 1)
- MLNR (motilin receptor)
- ZNF10 (zinc finger protein 10)
- GTF2H1 (general transcription factor IIH subunit 1)
- WDR11 (WD repeat domain 11)
- FAT4 (FAT atypical cadherin 4)
- CYSTM1 (cysteine rich transmembrane module containing 1)
- ABL2 (ABL proto-oncogene 2, non-receptor tyrosine kinase)
- COA3 (cytochrome c oxidase assembly factor 3)
- CMTR1 (cap methyltransferase 1)
- F11R (F11 receptor)
- LAMP3 (lysosome associated membrane protein 3)
- COQ8B (coenzyme Q8B)
- MCM6 (minichromosome maintenance complex component 6)
- ADO (2-aminoethanethiol dioxygenase)
- EEF2KMT (eukaryotic elongation factor 2 lysine methyltransferase)
- RRAGD (Ras related GTP binding D)
- SVEP1 (sushi, von Willebrand factor type A, EGF and pentraxin domain containing 1)
- RANGRF (RAN guanine nucleotide release factor)
- NPPC (natriuretic peptide C)
- SLCO1A2 (solute carrier organic anion transporter family member 1A2)
